tyrosine phosphorylation of stat protein
Homo sapiens, Harmonizome dataset GO Biological Process Annotations

The process of introducing a phosphate group to a tyrosine residue of a STAT (Signal Transducer and Activator of Transcription) protein. (Gene Ontology, GO_0007260)

Link: http://amigo.geneontology.org/amigo/term/GO:0007260
Set type: biological process
Association: gene-biological process associations from curated gene annotations
Measurement: association by literature curation

Genes (11):
- LEP (leptin)
- FER (FER tyrosine kinase)
- OSM (oncostatin M)
- LIF (LIF interleukin 6 family cytokine)
- JAK2 (Janus kinase 2)
- IL21 (interleukin 21)
- IL15 (interleukin 15)
- IFNL4 (interferon lambda 4 (gene/pseudogene))
- JAK3 (Janus kinase 3)
- PTK6 (protein tyrosine kinase 6)
- F2R (coagulation factor II thrombin receptor)
